GO term: regulation of ARF protein signal transduction
Species: Sus scrofa
Database: Gene Ontology annotations
Description: Any process that modulates the frequency, rate or extent of ARF protein signal transduction.
Identifier: GO:0032012
Parent terms: is a regulation of small GTPase mediated signal transduction
Regulates: regulates ARF protein signal transduction
Child terms with annotated genes: positive regulation of ARF protein signal transduction (1)
Aspect: biological process
Evidence codes: IBA biological aspect of ancestor; IEA electronic annotation

Genes annotated directly (2):
- GIT1 (GIT ArfGAP 1): involved in, IEA; IBA
- GIT2 (GIT ArfGAP 2): involved in, IEA; IBA

Genes annotated directly: involved in, IEA (15):
PSD, CYTH2, GBF1, PSD2, IQSEC3, IQSEC2, CYTH1, PSD3, CYTH3, ARFGEF3, CYTH4, ARFGEF2, IQSEC1, ARFGEF1, FBXO8

Further genes annotated to more specific terms (1):
MAPRE2
